cardiac Troponin complex
Homo sapiens, Gene Ontology annotations

A complex of accessory proteins (cardiac troponin T, cardiac troponin I and cardiac troponin C) found associated with actin in cardiac muscle thin filaments; involved in calcium regulation important for muscle contraction.

Identifier: GO:1990584
Parent terms: is a troponin complex
Aspect: cellular component
Evidence codes: IBA biological aspect of ancestor; IDA direct assay; IEA electronic annotation; IMP mutant phenotype; IPI physical interaction

Genes annotated directly (3):
- TNNC1 (troponin C1, slow skeletal and cardiac type): part of, IPI PMID:12840750; IDA PMID:25771144; IBA; IEA
- TNNI3 (troponin I3, cardiac type): part of, IPI PMID:12840750; IMP PMID:25771144; IEA
- TNNT2 (troponin T2, cardiac type): part of, IPI PMID:12840750; IDA PMID:25771144
